Bernard-Soulier syndrome
Homo sapiens, Enrichr library Jensen DISEASES

Set type: genes associated with a disease
Resource: http://diseases.jensenlab.org/

Genes (13):
- F7 (coagulation factor VII)
- F8 (coagulation factor VIII)
- GP1BA (glycoprotein Ib platelet subunit alpha)
- GP1BB (glycoprotein Ib platelet subunit beta)
- GP6 (glycoprotein VI platelet)
- GP9 (glycoprotein IX platelet)
- ITGA2B (integrin subunit alpha 2b)
- ITGB3 (integrin subunit beta 3)
- MYH9 (myosin heavy chain 9)
- NBEAL2 (neurobeachin like 2)
- POU2F3 (POU class 2 homeobox 3)
- VWF (von Willebrand factor)
- WDTC1 (WD and tetratricopeptide repeats 1)
